Gene list: GOBP_POSITIVE_REGULATION_OF_INTERLEUKIN_12_PRODUCTION
Species: Homo sapiens
Database: MSigDB 2026.2.Hs, GO biological process
Description: positive regulation of interleukin-12 production
Exact source: GO:0032735

Members (35):
- CCL19 (C-C motif chemokine ligand 19)
- AGER (advanced glycosylation end-product specific receptor)
- TNFSF4 (TNF superfamily member 4)
- SYK (spleen associated tyrosine kinase)
- MAPK14 (mitogen-activated protein kinase 14)
- IL16 (interleukin 16)
- DEFB124 (defensin beta 124)
- CCR7 (C-C motif chemokine receptor 7)
- IL23R (interleukin 23 receptor)
- LTB (lymphotoxin beta)
- TLR9 (toll like receptor 9)
- CD40LG (CD40 ligand)
- LAPTM5 (lysosomal protein transmembrane 5)
- IL23A (interleukin 23 subunit alpha)
- LEP (leptin)
- MAPK11 (mitogen-activated protein kinase 11)
- IFNG (interferon gamma)
- LGALS9 (galectin 9)
- PLCG2 (phospholipase C gamma 2)
- HLA-G (major histocompatibility complex, class I, G)
- RIPK2 (receptor interacting serine/threonine kinase 2)
- TIRAP (TIR domain containing adaptor protein)
- TLR3 (toll like receptor 3)
- HMGB1 (high mobility group box 1)
- ISL1 (ISL LIM homeobox 1)
- SCIMP (SLP adaptor and CSK interacting membrane protein)
- IL17A (interleukin 17A)
- CLEC7A (C-type lectin domain containing 7A)
- TLR4 (toll like receptor 4)
- TLR2 (toll like receptor 2)
- HSPD1 (heat shock protein family D (Hsp60) member 1)
- IRF5 (interferon regulatory factor 5)
- MDK (midkine)
- PLCB1 (phospholipase C beta 1)
- IL12B (interleukin 12B)
